microRNA set: GO0001518 voltage gated sodium channel complex
Species: Rattus norvegicus
Database: miEAA, miRWalk GO mature

microRNAs (3):
- rno-miR-494-3p
- rno-miR-214-3p
- rno-miR-223-3p
